GO term: corticospinal neuron axon guidance
Species: Rattus norvegicus
Database: Gene Ontology annotations
Description: The process in which the migration of an axon growth cone of a neuron that is part of the corticospinal tract is directed from the cerebral cortex layer V to the spinal cord dorsal funiculus in response to a combination of attractive and repulsive cues.
Identifier: GO:0021966
Synonyms: corticospinal neuron axon pathfinding
Parent terms: is a axon guidance; part of corticospinal tract morphogenesis
Child terms with annotated genes: corticospinal neuron axon guidance through spinal cord (1)
Aspect: biological process
Evidence codes: ISO sequence orthology

Genes annotated directly (1):
- Scn1b (sodium voltage-gated channel beta subunit 1): acts upstream of or within, ISO

Further genes annotated to more specific terms (1):
- Slit2 (slit guidance ligand 2)
